activation of meiosis
Xenopus tropicalis, Gene Ontology annotations

Any process that starts the inactive process of meiosis.

Identifier: GO:0090427
Parent terms: is a positive regulation of meiotic nuclear division
Aspect: biological process
Evidence codes: IBA biological aspect of ancestor

Genes annotated directly (1):
- stra8 (stimulated by retinoic acid 8): involved in, IBA
